Disease: hereditary spastic paraplegia 15
Species: Rattus norvegicus
Database: Rat Genome Database disease ontology annotations
Description: A hereditary spastic paraplegia that has material basis in mutation in the ZFYVE26 gene on chromosome 14q24.1.
Identifier: DOID:0110768
Synonyms: autosomal recessive spastic paraplegia 15; autosomal recessive spastic paraplegia type 15; hereditary spastic paraparesis type 15; Kjellin syndrome; recessive spastic paraplegia with retinal degeneration; spastic paraplegia 15
Parent terms: is a autosomal recessive disease; is a hereditary spastic paraplegia; is a retinal degeneration
Evidence codes: ISO sequence orthology; ISS sequence or structural similarity

Genes annotated directly (1):
- Zfyve26 (zinc finger FYVE-type containing 26): ISO from CTD; ISO from OMIM; ISO from ClinVar PMID:16199547; 1 more
